Organism: Candida tropicalis MYA-3404
Source: Gene Ontology annotations
Aspect: biological process
Evidence codes: IEA electronic annotation

Genes annotated directly: acts upstream of or within, IEA (7):
MDM10, HHT21, KRE5, HHF1, MDM34, CTRG_00085, CTRG_04850

GO term: fungal-type cell wall assembly
The aggregation, arrangement and bonding together of a set of components to form a fungal-type cell wall.
Identifier: GO:0071940
Parent terms: is a fungal-type cell wall organization; is a cell wall assembly; part of fungal-type cell wall biogenesis
